BH3 domain binding
Bos taurus, Gene Ontology annotations

Binding to a BH3 protein domain, present in Bcl-2 family members. The BH3 domain is a potent death domain and has an important role in protein-protein interactions and in cell death.

Identifier: GO:0051434
Parent terms: is a BH domain binding; is a death domain binding
Aspect: molecular function
Evidence codes: ISS sequence or structural similarity

Genes annotated directly (1):
- BAX (BCL2 associated X, apoptosis regulator): enables, ISS
